microRNA set: GO0060043 regulation of cardiac muscle cell proliferation
Species: Mus musculus
Database: miEAA, miRWalk GO mature

microRNAs (8):
- mmu-miR-128-3p
- mmu-miR-17-5p
- mmu-miR-181a-5p
- mmu-miR-1a-3p
- mmu-miR-223-3p
- mmu-miR-34a-5p
- mmu-miR-34b-5p
- mmu-miR-425-5p
